Organism: Homo sapiens
Source: DisGeNET, all sources
Class: Neoplastic Process

Score below 0.1, mostly text-mined (10):
- CASP1 (caspase 1)
- HIF1A (hypoxia inducible factor 1 subunit alpha)
- IL1B (interleukin 1 beta)
- IL18 (interleukin 18)
- NPM1 (nucleophosmin 1)
- TALDO1 (transaldolase 1)
- VHL (von Hippel-Lindau tumor suppressor)
- SETD2 (SET domain containing 2, histone lysine methyltransferase)
- GSDMD (gasdermin D)
- LRSAM1 (leucine rich repeat and sterile alpha motif containing 1)

Disease: Hemangioma of liver
UMLS: C0238246
